Compound: Entinostat
Species: Homo sapiens
Database: DSigDB
Evidence: PubChem bioassay activity

Targets (2):
- ATAD5 (ATPase family AAA domain containing 5): Potency 2.81 uM
- YES1 (YES proto-oncogene 1, Src family tyrosine kinase): Potency 15.4103 uM
